Disease: Cataract microcornea syndrome
Species: Homo sapiens
Database: DisGeNET, all sources
UMLS: C1861829
Class: Disease or Syndrome

Score 0.3 or more (9):
- GJA8 (gap junction protein alpha 8)
- CRYBB1 (crystallin beta B1)
- ABCA3 (ATP binding cassette subfamily A member 3)
- CRYAA (crystallin alpha A)
- CRYBA4 (crystallin beta A4)
- CRYBB2 (crystallin beta B2)
- CRYGC (crystallin gamma C)
- CRYGD (crystallin gamma D)
- MAF (MAF bZIP transcription factor)

Score below 0.1, mostly text-mined (1):
- ABCB5 (ATP binding cassette subfamily B member 5)
